Gene set: positive regulation of phosphatidylinositol 3-kinase activity
Species: Homo sapiens
Database: Harmonizome dataset GO Biological Process Annotations 2023
Description: Any process that activates or increases the frequency, rate or extent of phosphatidylinositol 3-kinase activity. (Gene Ontology, GO_0043552)
Link: http://amigo.geneontology.org/amigo/term/GO_0043552
Set type: biological process
Association: gene-biological process associations from curated gene annotations
Measurement: association by literature curation

Genes (27):
IRS1, TIPE3, P2RY12, EPHA8, CD19, CCL19, FGR, FLT1, PTK2, AMBRA1, FLT3, PIK3R4, CCR7, ATG14, FGFR3, PDGFRB, TEK, TGFB1, CCL21, AGAP2, PDGFRA, KIT, NOD2, PTK2B, PDGFB,
PRKD1, FGF2
